# Abnormality of the female genitalia

Organism: Homo sapiens
Source: Human Phenotype Ontology gene annotations
Further genes annotated only to more specific terms: 588

Abnormality of the female genital system.

Genes with this phenotype in their diseases (3):
- COL4A5 (collagen type IV alpha 5 chain): X-linked Alport syndrome-diffuse leiomyomatosis (ORPHA:1018, frequent)
- COL4A6 (collagen type IV alpha 6 chain): X-linked Alport syndrome-diffuse leiomyomatosis (ORPHA:1018, frequent)
- UBR1 (ubiquitin protein ligase E3 component n-recognin 1): Johanson-Blizzard syndrome (ORPHA:2315, frequent)

Identifier: HP:0010460
Parent terms: is a Abnormal reproductive system morphology
Child terms with annotated genes: Abnormal morphology of female internal genitalia (495); Abnormal female external genitalia morphology (158)
